Organism: Homo sapiens
Source: Enrichr library BioPlanet 2019
Set type: genes taking part in a curated pathway
Resource: https://tripod.nih.gov/bioplanet/

Genes (72):
- ADRA1A (adrenoceptor alpha 1A)
- ADRA1B (adrenoceptor alpha 1B)
- ADRA1D (adrenoceptor alpha 1D)
- ADRB1 (adrenoceptor beta 1)
- ADRB2 (adrenoceptor beta 2)
- ADRB3 (adrenoceptor beta 3)
- AKT1 (AKT serine/threonine kinase 1)
- AKT2 (AKT serine/threonine kinase 2)
- AKT3 (AKT serine/threonine kinase 3)
- ALDH7A1 (aldehyde dehydrogenase 7 family member A1)
- ARRB1 (arrestin beta 1)
- ARRB2 (arrestin beta 2)
- ASAH1 (N-acylsphingosine amidohydrolase 1)
- CACNA1C (calcium voltage-gated channel subunit alpha1 C)
- CACNA1D (calcium voltage-gated channel subunit alpha1 D)
- CACNA1F (calcium voltage-gated channel subunit alpha1 F)
- CACNA1S (calcium voltage-gated channel subunit alpha1 S)
- CAMK2N2 (calcium/calmodulin dependent protein kinase II inhibitor 2)
- CAV3 (caveolin 3)
- DAG1 (dystroglycan 1)
- EPHB2 (EPH receptor B2)
- FKBP1A (FKBP prolyl isomerase 1A)
- GNA11 (G protein subunit alpha 11)
- GNA15 (G protein subunit alpha 15)
- GNAI1 (G protein subunit alpha i1)
- GNAI2 (G protein subunit alpha i2)
- GNAQ (G protein subunit alpha q)
- GRIN1 (glutamate ionotropic receptor NMDA type subunit 1)
- GRK1 (G protein-coupled receptor kinase 1)
- GRK4 (G protein-coupled receptor kinase 4)
- GRK5 (G protein-coupled receptor kinase 5)
- GRK6 (G protein-coupled receptor kinase 6)
- GRK7 (G protein-coupled receptor kinase 7)
- HCN1 (hyperpolarization activated cyclic nucleotide gated potassium channel 1)
- HCN2 (hyperpolarization activated cyclic nucleotide gated potassium and sodium channel 2)
- HCN3 (hyperpolarization activated cyclic nucleotide gated potassium channel 3)
- HCN4 (hyperpolarization activated cyclic nucleotide gated potassium channel 4)
- HRAS (HRas proto-oncogene, GTPase)
- HSPG2 (heparan sulfate proteoglycan 2)
- ITPR1 (inositol 1,4,5-trisphosphate receptor type 1)
- KCNJ3 (potassium inwardly rectifying channel subfamily J member 3)
- KCNJ5 (potassium inwardly rectifying channel subfamily J member 5)
- KCNJ6 (potassium inwardly rectifying channel subfamily J member 6)
- KCNJ9 (potassium inwardly rectifying channel subfamily J member 9)
- KRAS (KRas proto-oncogene, GTPase)
- MAPK10 (mitogen-activated protein kinase 10)
- MAPK14 (mitogen-activated protein kinase 14)
- MAPK8 (mitogen-activated protein kinase 8)
- MAPK9 (mitogen-activated protein kinase 9)
- NRAS (NRAS proto-oncogene, GTPase)
- OLIG2 (oligodendrocyte transcription factor 2)
- PIK3CB (phosphatidylinositol-4,5-bisphosphate 3-kinase catalytic subunit beta)
- PITX2 (paired like homeodomain 2)
- PLA2G4A (phospholipase A2 group IVA)
- PLA2G4B (phospholipase A2 group IVB)
- PLA2G4C (phospholipase A2 group IVC)
- PLA2G4D (phospholipase A2 group IVD)
- PLN (phospholamban)
- PPP3CA (protein phosphatase 3 catalytic subunit alpha)
- PPP3R1 (protein phosphatase 3 regulatory subunit B, alpha)
- PRKACA (protein kinase cAMP-activated catalytic subunit alpha)
- PRKACB (protein kinase cAMP-activated catalytic subunit beta)
- PRKACG (protein kinase cAMP-activated catalytic subunit gamma)
- PRRT2 (proline rich transmembrane protein 2)
- RAC1 (Rac family small GTPase 1)
- RHOD (ras homolog family member D)
- RYR1 (ryanodine receptor 1)
- RYR2 (ryanodine receptor 2)
- RYR3 (ryanodine receptor 3)
- TNNI1 (troponin I1, slow skeletal type)
- TNNI3 (troponin I3, cardiac type)
- ZMYND8 (zinc finger MYND-type containing 8)

Gene set: Myocyte adrenergic pathway
